# enterobactin binding

Organism: Caenorhabditis elegans
Source: Gene Ontology annotations
Aspect: molecular function
Evidence codes: IDA direct assay

Binding to enterobactin.

Genes annotated directly (1):
- atp-1 (ATP synthase subunit alpha, mitochondrial): enables, IDA PMID:30146159

Identifier: GO:1903981
Synonyms: enterochelin binding
Parent terms: is a macrolide binding; is a anion binding; is a heterocyclic compound binding
